Organism: Homo sapiens
Source: Enrichr library Rummagene signatures
Set type: gene sets mined from supplementary tables of open-access papers
Resource: https://rummagene.com/

Labelled up (55):
- PF4V1 (platelet factor 4 variant 1)
- NIPAL1 (NIPA like domain containing 1)
- RGS9 (regulator of G protein signaling 9)
- TTPA (alpha tocopherol transfer protein)
- SLC12A5 (solute carrier family 12 member 5)
- MAGEL2 (MAGE family member L2)
- SLC25A5 (solute carrier family 25 member 5)
- PF4 (platelet factor 4)
- SYT16 (synaptotagmin 16)
- PDXK (pyridoxal kinase)
- RAB26 (RAB26, member RAS oncogene family)
- TMEM63C (transmembrane protein 63C)
- PRKD1 (protein kinase D1)
- TNK2 (tyrosine kinase non receptor 2)
- UMPS (uridine monophosphate synthetase)
- SLC7A4 (solute carrier family 7 member 4)
- KCNN3 (potassium calcium-activated channel subfamily N member 3)
- RAB38 (RAB38, member RAS oncogene family)
- MEIS3P1 (Meis homeobox 3 pseudogene 1)
- CARMIL2 (capping protein regulator and myosin 1 linker 2)
- XYLT2 (xylosyltransferase 2)
- LARP1 (La ribonucleoprotein 1, translational regulator)
- SLC8A2 (solute carrier family 8 member A2)
- VWC2L (von Willebrand factor C domain containing 2 like)
- MAPK8IP2 (mitogen-activated protein kinase 8 interacting protein 2)
- RASSF9 (Ras association domain family member 9)
- SOBP (sine oculis binding protein homolog)
- MEIS3 (Meis homeobox 3)
- PKD1 (polycystin 1, transient receptor potential channel interacting)
- USP2 (ubiquitin specific peptidase 2)
- MEIS3P2 (Meis homeobox 3 pseudogene 2)
- TNF (tumor necrosis factor)
- LHFPL5 (LHFPL tetraspan subfamily member 5)
- RUFY3 (RUN and FYVE domain containing 3)
- SOX4 (SRY-box transcription factor 4)
- TXK (TXK tyrosine kinase)
- TMEM175 (transmembrane protein 175)
- STMN3 (stathmin 3)
- SH2D3C (SH2 domain containing 3C)
- SSBP4 (single stranded DNA binding protein 4)
- KCNJ11 (potassium inwardly rectifying channel subfamily J member 11)
- RIC3 (RIC3 acetylcholine receptor chaperone)
- SGSM1 (small G protein signaling modulator 1)
- SV2A (synaptic vesicle glycoprotein 2A)
- RGS11 (regulator of G protein signaling 11)
- PPFIA3 (PPFI scaffold protein A3)
- NPDC1 (neural proliferation, differentiation and control 1)
- PODXL2 (podocalyxin like 2)
- SNCG (synuclein gamma)
- TMOD1 (tropomodulin 1)
- VEGFB (vascular endothelial growth factor B)
- MAP6 (microtubule associated protein 6)
- TSPAN2 (tetraspanin 2)
- NRG3 (neuregulin 3)
- PALB2 (partner and localizer of BRCA2)

Gene list: PMC6547541-13059 2019 1713 MOESM2 ESM.xlsx-Clo UP-Unnamed 23
Study: PMC6547541
